Organism: Danio rerio
Source: Gene Ontology annotations
Aspect: biological process
Evidence codes: IBA biological aspect of ancestor

Genes annotated directly (1):
- mterf4 (mitochondrial transcription termination factor 4): involved in, IBA

Further genes annotated to more specific terms (4):
mtg1 malsu1 gtpbp10 mrm2

GO term: mitochondrial ribosome assembly
The aggregation, arrangement and bonding together of the mitochondrial ribosome and of its subunits.
Identifier: GO:0061668
Parent terms: is a ribosome assembly
Child terms with annotated genes: mitochondrial large ribosomal subunit assembly (4)
